PID_ARF6_DOWNSTREAM_PATHWAY
Rattus norvegicus, MSigDB C2, Enrichment Map gene sets

Note: members projected from human orthologs

Genes (13):
Rab11a Arf6 Kalrn Rac1 Tiam1 Rhoa Mapk3 Pld2 Rab11fip3 Mapk1 Nme1 Pld1 Arf1
